Organism: Homo sapiens
Source: Harmonizome dataset HPO Gene-Disease Associations
Set type: phenotype
Association: gene-phenotype associations by mapping disease genes to disease phenotypes
Measurement: association by data aggregation

Genes (333):
AASS ABCA1 ABCB7 ABCD4 ABCG5 ABCG8 ACAD8 ACSL4 ACTN1 ACVR1 ACVRL1 ADA ADA2 ADAMTS13 ADAR AGGF1 AIRE AK1 AK2 AKT1 ALAD ALAS2 ALDOA ALPL AMMECR1
AMN ANK1 ANKRD11 APOA1 APOB ATP7B ATRX BCL11A BMPR1A BPGM BRCA2 BRIP1 BTK C1GALT1C1 CA2 CASP10 CASR CBLIF CD151 CD19 CD3G CD40LG CD59 CD81 CDAN1
CDIN1 CHD7 CISD2 CLCN7 COA5 COL4A1 COL7A1 COQ2 COX10 COX14 COX20 COX4I2 COX6B1 CP CPOX CR2 CTC1 CTSK CUBN CYB5A CYB5R3 CYP4F22 DCLRE1C DGKE DHFR
DKC1 DNAJC19 DNMT3B DST EGLN1 ELANE ENG EPAS1 EPB41 EPB42 EPCAM EPOR ERCC4 ERCC6L2 EWSR1 FAM111A FANCA FANCB FANCC FANCD2 FANCE FANCF FANCG FANCI FANCL
FANCM FARS2 FAS FASLG FASTKD2 FECH FERMT1 FERMT3 FH FMO3 FOXP3 FTCD G6PC3 G6PD GALT GATA1 GBA1 GCLC GCNT2 GDF2 GLA GLRX5 GP1BA GPI GPX1
GSR GSS HBA1 HBA2 HBB HBD HBG1 HBG2 HBZ HK1 HLA-B HMOX1 HOXA11 HPGD HPRT1 ICOS IDH1 IDH2 IFT140 IGHV4-34 IL12B IL2RG IL7R IRX5 ISCU
ITGA2B ITGB3 ITGB4 ITK JAK2 KCNE5 KIT KLF1 KLLN KMT2D KRAS KRT14 LBR LCAT LCRB LIG4 LIPA LMBRD1 LPIN2 LRBA LRRFIP2 LYRM7 LYST MLH1 MLH3
MLX MMAA MMAB MMACHC MMADHC MMP1 MMUT MPL MS4A1 MSH2 MSH6 MTR MTRR MTTP MUC1 MVK MYD88 NBN NFKB2 NHEJ1 NHP2 NLRP3 NME1 NOD2 NOP10
NPHP1 NPHP4 NSUN2 NT5C3A OCRL PALB2 PANK2 PCCA PCCB PCNT PDGFRA PEPD PET100 PFKM PGK1 PGM3 PHGDH PIEZO1 PIGT PIK3CA PKLR PLEC PMS1 PMS2 PNP
PNPO PRF1 PRKAR1A PRKCD PSAP PSMB8 PTEN PTH1R PUS1 RAD51C RAG1 RAG2 RBM8A RECQL4 REN RHAG RMRP RPL11 RPL15 RPL26 RPL35A RPL5 RPS10 RPS14 RPS17
RPS19 RPS24 RPS26 RPS29 RPS7 RTEL1 SARS2 SBDS SC5D SCARB2 SDHA SDHB SDHC SDHD SEC23B SFXN4 SH2B3 SH2D1A SLC11A2 SLC19A2 SLC25A38 SLC2A1 SLC30A10 SLC46A1 SLC4A1
SLC4A4 SLC7A7 SLCO2A1 SLX4 SMAD4 SMARCAL1 SMPD1 SNX10 SPTA1 SPTB SRD5A3 STEAP3 STIM1 STING1 STK11 STOM STX11 TACO1 TBCE TBXAS1 TCIRG1 TCN2 TERC TERT TF
TGFB1 TGFBR2 TINF2 TMEM67 TMPRSS6 TNFRSF11A TNFRSF13B TNFRSF13C TNFSF11 TNFSF12 TPI1 TREX1 UBR1 UMPS UNC13D UROD UROS USB1 VHL VIPAS39 VPS13A VPS33B VPS45 WAS WFS1
WIPF1 WRAP53 WT1 XIAP XK YARS2 ZBTB20 ZBTB24

Gene set: abnormality of cells of the erythroid lineage
An anomaly of erythroid lineage cells, that is, of the erythropoietic cells in the lineage leading to and including erythrocytes. (Human Phenotype Ontology, HP_0012130)
Link: http://compbio.charite.de/hpoweb/showterm?id=HP:0012130
